Relations of Homo sapiens MRPS28 in MSigDB transcription factor motif sets, through Pathway Commons

MRPS28 has its expression controlled by ESRRA; HNF4A; PITX2; PPARG; SP1.